Organism: Homo sapiens
Source: Enrichr library Rummagene signatures
Set type: gene sets mined from supplementary tables of open-access papers
Resource: https://rummagene.com/

Labelled up (1463):
AARSD1, ABCA12, ABCA13, ABCA4, ABCC3, ABHD12B, ABL2, ACAN, ACAP1, ACHE, ACSL6, ACTBL2, ACTC1, ACTG2, ACTN1, ACTN3, ADAD1, ADAM12, ADAM19, ADAM23, ADAM8, ADAMTS14, ADAMTS16, ADAMTS4, ADAMTSL1,
ADCYAP1, ADGRA2, ADGRB2, ADGRF1, ADGRF4, ADGRG5, ADORA2B, ADRA2A, ADSS2, AEBP1, AEN, AGR2, AGR3, AIM2, AK4, AK4P3, AKR1D1, ALDH18A1, ALDH1A3, ALDH1B1, ALDH3A1, ALKAL1, ALPK2, ALX1, AMPD1,
AMPD3, ANGPTL2, ANGPTL6, ANK1, ANK2, ANKH, ANKRD22, ANKS4B, ANO1, ANO4, ANTXR1, ANXA10, APLN, APLNR, APOBEC3B, APOBEC3D, APOBEC3F, APOBEC3G, APOBEC3H, APOE, AQP3, AQP5, ARHGAP20, ARHGAP22, ARHGAP39,
ARHGEF25, ARID5B, ARL14, ARL15, ARL4C, ARL5B, ARMH4, ARPP21, ASB2, ASB4, ASB5, ASIC1, ASPHD1, ASPHD2, ASPN, ASPNAT, ATAD3A, ATAD3B, ATAD3C, ATF3, ATP10B, ATP1B1, ATP1B2, ATP6V0D2, ATP8B4,
ATRNL1, B3GNT3, BAAT, BACE2, BAG2, BASP1, BATF, BATF3, BBS5, BCAS1, BCHE, BCL11A, BCL11B, BCL2, BCL2A1, BCL2L14, BCL3, BDKRB1, BDKRB2, BEND6, BFSP2, BHLHE22, BHLHE40, BHLHE41, BICD1,
BID, BIK, BIRC3, BLK, BLNK, BMAL2, BMP2K, BMP4, BMP7, BMP8A, BMP8B, BNC1, BNC2, BOC, BPIFB1, BRINP3, BTLA, BYSL, C1QTNF2, C1QTNF3, C1QTNF6, C3, C4A, C4B, C4B_2,
CABYR, CACNA1G, CADPS, CALB2, CALML4, CAPN13, CAPN6, CARD11, CARD14, CASP3, CATSPERB, CBLN4, CBY2, CCDC136, CCDC138, CCDC146, CCDC3, CCDC71L, CCDC80, CCDC83, CCL1, CCL11, CCL13, CCL18, CCL19,
CCL2, CCL20, CCL21, CCL3, CCL3L1, CCL3L3, CCL5, CCL7, CCL8, CCN1, CCND2, CCR3, CCR5, CCR6, CCR7, CCSER1, CD19, CD2, CD200, CD200R1, CD200R1L, CD209, CD24, CD248, CD27,
CD28, CD38, CD3D, CD3G, CD48, CD5, CD6, CD69, CD70, CD72, CD79A, CD79B, CD83, CD8A, CD8B, CD8B2, CD96, CDC42, CDCA7, CDCP1, CDH11, CDH2, CDH3, CDHR5, CDKN1A,
CDKN2A, CEMIP, CEP152, CEP43, CERK, CFAP52, CFAP69, CFB, CFH, CFHR3, CFHR4, CFI, CGREF1, CH25H, CHEK1, CHEK2, CHI3L1, CHIT1, CHN1, CHN2, CHRD, CHRDL2, CHST5, CHST6, CHST8,
CHSY1, CHSY3, CIB2, CKAP2, CKM, CLCA2, CLCF1, CLDN1, CLDN14, CLDN2, CLEC11A, CLEC4C, CLEC4G, CLGN, CLIC6, CLIP3, CLMP, CLSTN3, CLU, CNGA1, CNIH3, CNKSR3, CNN1, CNTN3, CNTNAP2,
COCH, COL10A1, COL12A1, COL14A1, COL15A1, COL16A1, COL17A1, COL18A1, COL1A1, COL1A2, COL22A1, COL24A1, COL25A1, COL3A1, COL5A1, COL5A2, COL6A3, COL7A1, COL8A2, COLEC11, COMP, COX6B2, CP, CPA6, CPE,
CPNE4, CPNE5, CPNE7, CPXM1, CPXM2, CPZ, CR2, CRABP2, CRACD, CREB3L2, CREM, CRIP1, CRISPLD1, CROT, CRYM, CTHRC1, CTLA4, CTNNA2, CTSE, CTSG, CTSK, CTSL, CTSV, CUX2, CXCL1,
CXCL10, CXCL12, CXCL13, CXCL14, CXCL2, CXCL3, CXCL5, CXCL6, CXCL9, CXCR3, CXCR5, CXXC5, CYGB, CYP1B1, CYP24A1, CYP4F22, CYSLTR1, CYTIP, CYTL1, DACH2, DACT1, DACT3, DAPL1, DAPP1, DBN1,
DCLK1, DCX, DDIT4L, DEF6, DENND5B, DEPDC7, DERL3, DES, DGKA, DGKE, DGKI, DHRS9, DIO2, DIPK1A, DIRAS2, DKK1, DLG2, DMP1, DNAJB5, DNAJC12, DNAJC22, DNER, DNM1, DOCK10, DOCK3,
DOK5, DPEP1, DPF3, DPYS, DPYSL3, DQX1, DRC9, DRD5, DSC3, DSG3, DSP, DST, DTWD2, DTX1, DUSP10, DUSP14, DUSP2, DUSP4, DUSP5, DYRK2, DYRK3, DZIP1, DZIP3, E2F3, E2F7,
E2F8, EAF1, ECEL1, EDN2, EEIG1, EFCAB11, EFHC2, EFNA4, EFNA5, EFNB3, EGFL6, EGFLAM, EGR1, EGR2, EGR3, EGR4, EID3, EIF5A2, ELF3, ELMOD1, EMB, ENC1, ENPP3, ENPP5, ENTHD1,
ENTPD7, EPHA10, EPHA3, EPHA8, EPHB1, EPHB2, EPHB3, EPSTI1, EPX, EREG, ERF, ERICH5, ERO1B, ESPN, ESR2, ETV6, F12, F2RL2, F5, FAM110C, FAM124A, FAM131B, FAM169A, FAM171B, FAM20A,
FAM229B, FAM43B, FAM81B, FANK1, FAP, FASLG, FAT1, FBLIM1, FBLN2, FBXO16, FBXO32, FCMR, FCRL2, FCRL3, FCRL5, FCRLA, FCRLB, FERMT1, FGF1, FGF13, FGF14, FGF18, FHL2, FHOD3, FIGNL1,
FILIP1L, FJX1, FKBP11, FLNC, FMO1, FNDC1, FNDC4, FNDC5, FOSB, FOSL1, FOSL2, FOXC1, FREM1, FRK, FRMD5, FRMD6, FRZB, FSIP1, FUT2, FUT2BP, FUT8, FYB1, GABBR2, GABPB1, GABRA2,
GAD1, GADD45A, GALNT14, GALNT16, GALNT6, GATM, GBP5, GCKR, GCNT3, GDA, GDF15, GDF3, GDF6, GEM, GEN1, GFI1, GGT6, GJB2, GJB3, GJB5, GLB1L3, GLI1, GLI2, GLIPR1, GLIS1,
GLT8D2, GM2A, GNB5, GNG2, GNL3, GOLGA3, GOLM1, GPAM, GPR137B, GPR171, GPR174, GPR18, GPR183, GPR68, GPR87, GPRASP1, GPSM3, GPT2, GPX7, GPX8, GRAP2, GREM1, GREM2, GRIN2A, GSDME,
GSTA1, GSTA2, GSTA3, GSTA5, GZMK, H4C1, H4C11, H4C12, H4C13, H4C14, H4C15, H4C16, H4C2, H4C3, H4C4, H4C5, H4C6, H4C8, H4C9, HAGHL, HAMP, HAPLN3, HAS1, HAS2, HBA1,
HBA2, HBB, HBD, HCST, HDAC9, HDC, HELB, HEPACAM, HERC4, HES2, HGF, HHAT, HHIPL2, HIF1A, HILPDA, HIVEP1, HIVEP2, HMGA2, HMGB3, HOMER3, HOXB8, HOXC9, HOXD8, HPSE2, HRH1,
HRK, HS3ST1, HS3ST3A1, HS6ST1, HS6ST2, HS6ST3, HSH2D, HSP90B1, HSP90B2P, HSPA13, HSPA4L, HSPB3, HTR1F, HTR2A, HTR2B, HTRA4, ICOS, IER3, IER5L, IFITM1, IFITM3, IFNE, IGDCC4, IGF1, IGFBP2,
IGFBP4, IGFBP7, IGFBPL1, IGFL2, IGFL3, IGFL4, IGLL1, IGLL5, IGSF9, IKZF2, IL11, IL12RB2, IL13, IL13RA2, IL17B, IL17RD, IL1B, IL1RAPL1, IL1RN, IL20, IL20RB, IL21R, IL23A, IL24, IL2RB,
IL33, IL4, IL4I1, IL5RA, IL6, IL7, INAVA, INHBB, IRAG1, IRF4, ITGA11, ITGA2, ITGA4, ITGA7, ITGB1BP2, ITGB3, ITGB4, ITGB8, ITGBL1, ITK, ITM2C, ITPKA, ITPRIPL1, IVL, JAK3,
JCHAIN, JSRP1, JUNB, KAZALD1, KBTBD8, KCNA2, KCNC1, KCND2, KCNE4, KCNE5, KCNF1, KCNH8, KCNJ14, KCNJ5, KCNK2, KCNMA1, KCNMB2, KCNN3, KCNN4, KCTD8, KIAA0930, KIAA1143, KIF19, KIF26B, KIF2A,
KIF7, KIRREL1, KIRREL2, KIT, KLHDC7B, KLHDC8A, KLHL13, KLHL25, KLHL34, KLHL4, KLHL41, KLK7, KLK8, KREMEN2, KRT12, KRT13, KRT14, KRT15, KRT16, KRT17, KRT23, KRT40, KRT5, KRT6A, KRT6B,
KRT6C, KRT81, KYNU, LAG3, LAMP5, LAX1, LCK, LCN2, LDLRAD4, LEMD1, LGALS12, LGALS2, LGALS7, LGALS7B, LGI2, LHX2, LIF, LIMD2, LINGO1, LIPC, LIPG, LITAF, LMAN1, LMF1, LMNB1,
LOXL1, LOXL2, LOXL4, LPCAT2, LRGUK, LRIG3, LRP12, LRRC15, LRRC17, LRRC4C, LRRC55, LRRN1, LRRN2, LRRTM3, LSP1, LTB, LTBP1, LTBP2, LUM, LURAP1, LUZP2, LXN, LY6D, LY75, LY75-CD302,
LY9, LY96, LYPD1, LYPD3, LZTS1, MACC1, MACROH2A2, MADCAM1, MAP3K7CL, MARCHF3, MARCHF4, MB, MC1R, MCHR1, MCMDC2, MCTP1, MDFI, MDK, MEDAG, MEI1, MEOX1, MESP1, METRNL, METTL1, MEX3A,
MEX3B, MEX3C, MFAP2, MFAP4, MFSD6L, MIA, MICALL2, MKX, MLF1, MLIP, MLLT11, MMP1, MMP10, MMP11, MMP12, MMP13, MMP16, MMP3, MMP7, MND1, MNDA, MOXD1, MRGPRF, MS4A1, MSC,
MSMB, MSX2, MTCL1, MTHFD1L, MTTP, MUC20, MUC4, MX1, MX2, MYBL1, MYBPC2, MYBPH, MYCN, MYH2, MYO1E, MYO3B, MYOM1, MYPN, MZB1, N4BP2L1, NABP1, NAMPT, NAP1L3, NBEA, NCOA7,
NCS1, NECTIN1, NECTIN4, NEFL, NEK11, NEK6, NELL1, NELL2, NETO1, NFATC1, NFATC2, NFE2L3, NFKBIE, NGEF, NGFR, NHERF1, NHS, NIBAN3, NINJ1, NKAIN2, NKX6-1, NKX6-2, NLGN3, NLGN4X, NLGN4Y,
NLRP2, NLRP7, NMNAT2, NNMT, NOCT, NOLC1, NOPCHAP1, NRAP, NREP, NRXN2, NSG1, NT5E, NTF3, NTN1, NTN3, NTRK1, NTS, NXPE4, OAF, OCIAD2, OGDHL, OGN, OLFML2B, OSBPL10, OSM,
OSR2, OVOL1, OXCT2, OXTR, P2RY6, P3H3, P4HA3, PACSIN1, PAK3, PAM, PAMR1, PAPPA, PARD6G, PAX9, PCDH7, PCDHB11, PCDHB12, PCDHB14, PCDHB7, PCP4, PCSK1, PCSK1N, PDCD1, PDCD4, PDE10A,
PDE11A, PDE1A, PDE4B, PDE5A, PDE7B, PDGFD, PDGFRL, PDIA4, PDK1, PDLIM3, PDLIM4, PFKP, PGBD5, PGLYRP4, PGM2L1, PHF21B, PHKG1, PHLDA1, PHLDA2, PHTF2, PHYHIP, PIEZO2, PIK3CG, PIM1, PIM2,
PIP, PITPNM1, PKIB, PLA2G2A, PLA2G7, PLAU, PLAUR, PLCH2, PLD4, PLEK, PLEK2, PLEKHA4, PLEKHG1, PLEKHN1, PLK2, PLK4, PLOD2, PLPP2, PLPP5, PLPPR4, PLXDC1, PLXNA4, PMAIP1, PMCH, PMCHL1,
PMCHL2, PMEPA1, PNMA3, PNOC, PODNL1, PODXL2, POF1B, POSTN, POU2AF1, PPFIA2, PPIL4, PPM1E, PPM1H, PPM1J, PPP1R14C, PPP2R2B, PPP2R2C, PRDM1, PRDM7, PRDM9, PRG2, PRKACB, PROM1, PROM2, PROX1,
PRR15, PRR7, PRRT2, PRRX1, PRRX2, PRSS1, PRSS2, PRSS22, PRSS3, PRSS3P2, PRUNE2, PSCA, PSD3, PTCD2, PTGER1, PTGER4, PTGES, PTGES3L-AARSD1, PTGS2, PTH2R, PTHLH, PTP4A3, PTPN22, PTPN7, PTPRCAP,
PTPRH, PTPRN2, PTPRZ1, PVRIG, PYHIN1, QSER1, RAB23, RAB27B, RAB30, RAB33A, RAB37, RAB3B, RAB3C, RAB3IL1, RAB6B, RAB7B, RAC2, RALGPS2, RAMP1, RANBP2, RAP1GAP2, RAP2B, RARRES1, RASGRP1, RASL11B,
RBFOX1, RBM38, RCAN1, RCAN2, REEP2, RELB, RET, RFK, RFLNA, RGMA, RGS1, RGS10, RGS13, RGS17, RGS2, RGS20, RGS22, RGS4, RGS5, RHBDL2, RHOD, RHOH, RHOV, RHOXF1, RHPN1,
RIMS2, RIPK2, RMI2, RND3, RNF122, RNF150, RNF19B, ROBO1, ROBO2, ROR2, RPL31, RPRM, RPRML, RRAD, RSPH9, RUNX1, RUNX3, S100A2, S100B, SAA4, SACK1A, SACK1B, SACK1D, SACK1F, SACS,
SALL4, SAMD11, SAMD4A, SAMSN1, SBNO2, SCAMP5, SCARA3, SCG2, SCG5, SCGB3A2, SCN3A, SCRG1, SCUBE2, SDC1, SDK2, SDS, SDSL, SEC11C, SEC24A, SEC24D, SEL1L3, SELE, SELENOM, SEMA3A, SEMA3C,
SEMA7A, SEPTIN1, SEPTIN6, SERINC2, SERPINB13, SERPINB2, SERPINB3, SERPINB4, SERPINB5, SERPIND1, SERPINF1, SERPINI1, SERTAD4, SEZ6L, SFN, SFRP1, SFRP2, SFRP4, SH2D1A, SH2D2A, SH3BGR, SH3PXD2A, SHISA6, SHOX2, SIDT1,
SIGLEC15, SIT1, SIX1, SIX4, SKAP1, SKIL, SLA2, SLAMF1, SLAMF7, SLC16A14, SLC16A2, SLC16A7, SLC22A4, SLC26A4, SLC27A2, SLC28A3, SLC29A3, SLC2A1, SLC2A5, SLC30A1, SLC35F3, SLC38A4, SLC39A6, SLC41A2, SLC45A3,
SLC47A1, SLC47A2, SLC4A11, SLC4A3, SLC4A7, SLC52A1, SLC52A2, SLC5A8, SLC60A1, SLC6A1, SLC7A1, SLC7A5, SLCO1B1, SLCO1B3, SLCO1B7, SLFN11, SLFN13, SLITRK5, SLN, SMAD3, SMARCC1, SMO, SMOC1, SMOC2, SMPD3,
SMPDL3B, SMPX, SMR3A, SNAP25, SNAPC1, SNCAIP, SOAT2, SOCS1, SOCS3, SORCS2, SORD, SOWAHA, SOX11, SOX4, SOX8, SP140, SP140L, SPACA3, SPAG4, SPATA18, SPATA31A1, SPATA31A3, SPATA31A5, SPATA31A6, SPATA31A7,
SPATA31C1, SPATA31C2, SPATA31E1, SPDEF, SPEG, SPHK1, SPIB, SPINK1, SPINK13, SPINK5, SPINK6, SPNS3, SPOCD1, SPP1, SPRR1A, SPRR1B, SPRR2A, SPRR2B, SPRR2D, SPRR2E, SPRR2F, SPRR2G, SPRY1, SPSB1, SRD5A2,
SRSF12, SSPN, SSR4, SSTR2, SSUH2, ST6GALNAC1, ST8SIA1, ST8SIA4, STAB2, STAG3, STAMBPL1, STAP1, STAR, STARD5, STAT4, STEAP1, STEAP1B, STEAP2, STEAP3, STEAP4, STK38L, STMN2, STMN3, STRA6, STRC,
STRCP1, STX1A, STYK1, SULF1, SULF2, SUSD3, SUSD4, SV2B, SVOPL, SYNDIG1, SYNGR1, SYNJ2, SYT12, SYT6, SYTL1, SYTL2, TAC1, TAFA5, TAGAP, TBC1D10C, TBX1, TCF3, TCF7, TCL1A, TDO2,
TDP1, TENM4, TENT5C, TESC, TEX11, TFF3, TFPI2, TGFB2, TGFB3, TGFBI, THBS1, THBS2, THBS4, THPO, THY1, TIFA, TIGIT, TIMD4, TIMP1, TIMP2, TLL2, TM4SF19, TMC5, TMEM117, TMEM121,
TMEM130, TMEM132A, TMEM154, TMEM156, TMEM158, TMEM176A, TMEM176B, TMEM182, TMEM200A, TMEM217, TMEM217B, TMEM229A, TMEM35A, TMEM45A, TMEM59L, TMEM70, TMEM71, TMEM98, TMPRSS4, TNC, TNFAIP3, TNFAIP6, TNFRSF11B, TNFRSF12A, TNFRSF13B,
TNFRSF17, TNFRSF18, TNFRSF21, TNFRSF25, TNFRSF4, TNFRSF9, TNFSF11, TNFSF13B, TNFSF14, TNIP3, TNN, TNNI2, TNS4, TP53INP1, TP63, TPBG, TPM4, TPPP3, TRAF1, TRAF3, TRAF3IP3, TRAF5, TRAT1, TRIB1, TRIM2,
TRIM29, TRIM36, TRIM47, TRO, TRPS1, TRPV4, TSHZ2, TSHZ3, TSKU, TSLP, TSPAN1, TSPAN11, TSPAN2, TSPAN5, TSPAN6, TSPEAR, TTC23, TTC39C, TTLL3, TTR, TTYH1, TUBB2A, TUBB2B, TUBB3, TWIST1,
TXLNB, UAP1, UBASH3A, UBD, UBQLN1, UBXN10, UCHL1, UCK2, UCP2, UGCG, UGT1A6, UHRF1, UNC5CL, USP9Y, UTP25, VASN, VAT1L, VCAM1, VCAN, VLDLR, VMO1, VMP1, VPREB3, VSIG1, VSNL1,
VSTM2L, VTCN1, VWA1, VWCE, WDR35, WDR43, WDR64, WEE1, WFIKKN2, WNT10A, WNT4, WSCD2, WT1, XBP1, XCL1, XCL2, XKR4, XPR1, ZAP70, ZBP1, ZBTB32, ZC3H12A, ZCCHC12, ZCCHC18, ZFHX2,
ZFP36, ZFP42, ZG16B, ZMAT3, ZNF174, ZNF267, ZNF436, ZNF469, ZNF521, ZNF683, ZNF790, ZNF880, ZP3

Gene set: PMC9712660-41598 2022 24985 MOESM1 ESM.xlsx-vs IPF-IPF UP
Study: PMC9712660
